# Signaling by NODAL

Organism: Rattus norvegicus
Source: Reactome, Enrichment Map gene sets
Note: members projected from human orthologs

Genes (6):
- Foxo3 (forkhead box O3)
- Mapk1 (mitogen activated protein kinase 1)
- Mapk3 (mitogen activated protein kinase 3)
- Smad2 (SMAD family member 2)
- Smad3 (SMAD family member 3)
- Smad4 (SMAD family member 4)

Identifier: R-RNO-1181150.1
